# HIRA (histone cell cycle regulator) (part 1 of 3)

Organism: Homo sapiens
Source: TFLink, small- and large-scale evidence

Targets (10851):
DALRD3, TRBV7-2, DNM2, TOMM20, TNFSF10, STX1B, ANXA2, STAU2, PYGB, TSC1, MSANTD3, RNF181, CYB5R3, MZT2B, COMMD5, GFUS, GLS, CEP126, ZFP1, TANK, TINF2, CRISPLD2, HABP4, WNT16, SYF2,
ADCY7, KAT2B, RNF207, BRAT1, PHKG2, ASF1B, NUTM1, SIRT3, FAM161A, TMEM196, BLOC1S2, ADRM1, PSPC1, RNF5, ZNF704, CACNA2D1, FAM174B, GNE, PSMC6, C1orf167, MAP7D2, CWC27, SFXN2, MX1, TMF1,
TPR, SORL1, COCH, SLC25A4, TMEM232, CCM2L, ERCC6L, TMEM63B, TNFAIP3, WDR88, WDR3, PTPN11, CCDC85C, MEIS3, QSOX1, PDXDC1, KDM2B, PCYOX1, TRAPPC3, NHEJ1, ZC2HC1A, RPL6, ERF, DCTN3, PLAGL2,
AVIL, SNAP23, HOXA5, ATP6V1H, BOD1L1, GSTK1, USP1, ACYP1, AURKB, KCNH3, TNS3, AGPAT1, VAC14, APBB1, AIFM1, ARF6, PPP4R3B, PPDPF, ALG12, MPG, ALG8, RIOX2, TNS4, ECHDC2, CD109,
UBR2, RBM18, TXNDC9, KIAA0513, SEC24A, MEGF8, APIP, ZNF747, MTCL3, TBC1D2, JUP, TSPO, PCDHB2, METTL9, PRKCB, SESTD1, DCP2, AASDH, RBM6, TMCO1, ERRFI1, TUFT1, SGIP1, ZNF569, BCAT2,
POU2F2, ZNF114, MED27, SDE2, GNA13, RALGPS2, ITGAE, CTH, MIX23, GFOD1, KBTBD2, GCFC2, MYO1E, PRR7, BRCA1, MT-ND4L, PEG10, TBC1D20, FCGRT, MED28, ZNF540, STARD7, CNNM2, METTL25B, CALCOCO2,
NYNRIN, TMX4, DBP, ARHGEF9, HNRNPUL1, ACSL3, STXBP5, ITGA7, CAMK2G, CEP104, MGST3, USP6, ARHGEF18, ENTREP2, ZNF630, NDUFS6, SPNS1, TMA16, OPRD1, GATAD2B, ZC3H8, CTSO, NRP1, XRCC4, UTP4,
NAA30, PIAS4, RPRM, MYO6, CCDC78, APBA2, OTUD5, TRIM2, ITPA, GPATCH11, PNN, NAA25, BICC1, PRELID2, GFM1, GPX1, SOCS5, RAP1GDS1, ZNF711, HMX3, PIEZO1, ECPAS, TMEM43, SLC7A14, ATG16L1,
HAPSTR1, FRMD4B, CNOT3, TRHDE, ARL14EPL, TIPE1, ATM, CRTAC1, EP300, SPAG6, TMEM220, S100A16, TCP11L2, ZNF572, TOB1, SFRP4, KLF4, ZNF419, GPR27, PARP3, QPCTL, NAF1, METTL5, USP5, SEC16A,
ATP6V1G1, TRAPPC13, MIF4GD, TBL2, GDF9, PLOD2, FGFR4, ABCD3, TRAF4, CYRIB, CAPN15, REV3L, NR1H2, CAP2, RASSF4, RNF31, ERCC8, METTL3, VBP1, ANKRD9, TRAPPC14, USP47, RNF10, ERV3-1, SLC5A6,
ACOX3, FIBCD1, THBS2, OCEL1, SH3BP1, ATXN1, PTBP2, TEAD3, FAM89B, USP6NL, SRA1, KLLN, TNIP2, OAS3, ALG2, ATP10A, ACTMAP, SPIRE2, HPCAL1, MTDH, ASMTL, PKD1L2, NUDT6, RBM34, BSG,
OSGIN1, ASXL1, TNRC6C, HSPA4L, LHX2, HAGH, SLC39A10, PTMA, SHOC1, FHAD1, CRLF1, NECAP2, FBN2, TMPO, VIPAS39, NLK, SLC38A12, GAREM1, ARCN1, JOSD1, NCDN, LRP5L, RNF32, OCLN, MGST2,
ZNF32, XYLB, ANAPC5, MDP1, TPK1, TRIM23, SEMA3D, P2RX4, RFTN1, ARHGAP4, PAPSS2, ANLN, DHX9, NFU1, HADH, IPMK, ENO4, ZNF335, ZNF20, KIF3B, SGTB, AP2A2, ULBP2, TOP6BL, THAP12,
PDIA6, COMMD3-BMI1, SIN3A, SEL1L2, LRRC49, BSCL2, LRRTM2, TNIP1, MAP3K10, GTF3C1, H2BC17, HECW1, FRMD6, TBC1D9B, GRAMD1C, B3GLCT, MC1R, ANKHD1-EIF4EBP3, MCEE, MKS1, NAT9, POLR2K, CLTCL1, NXPE3, PRMT3,
KIF18B, THOC7, CA10, SLC35G2, SERTAD3, AGBL2, RNF217, CCDC82, MTNR1B, MAGOH, RAB6A, SYS1, INPP5K, PGBD4, BRIX1, ICMT, ZNF710, FREY1, TUBG2, C21orf58, FKBP10, EPB41L2, ZNF320, TTLL9, POU6F1,
ATXN7L2, PPP1R8, GLP2R, PPM1L, CTNND1, SARM1, L3MBTL3, UGGT2, ITGBL1, GFRA1, SSPOP, DCTN6, GAPVD1, PCDH7, MRPL27, ARNT, SGMS2, UQCRQ, COQ10A, ATP5IF1, LYNX1, DCAF7, STMP1, MAMSTR, CLP1,
C2orf68, FBXL9P, FAM220A, GMPR2, MTMR11, PPP1R12C, LARP1, AVL9, EXOSC6, PIP4P2, APP, HAPLN2, DIABLO, ARK2N, CLTB, PARL, STK38L, SPMIP4, MAU2, COL1A2, MALT1, ATP10D, SMIM26, SH3BGR, CHKB,
ACTN4, CFAP184, MRPS33, CBR4, ZZEF1, ATF7IP, MORN2, DEAF1, FKBPL, MED15, KIAA1210, NKAPL, CREB1, GCGR, CNOT1, ELANE, PIK3R2, GPR83, ERG, GZMM, EBAG9, MNX1, ETV1, LMNB1, MTA3,
LIMA1, CREBRF, USHBP1, EXO5, TPGS2, LMTK3, FBXO9, PRELID3A, LUC7L2, PPIB, ATP5PB, IL11, EHD2, PRPF38A, EEF1G, HPCAL4, QTGAL, PAX1, ST7L, RBM19, NDUFV3, MTUS2, NEDD8, MAPK12, ESRP2,
CA3, IPO7, ELF2, MCM8, OSBPL10, GDPD3, UBXN7, CTSA, HAND2, VWA8, IGFBP3, CCP110, ZNF620, PSTPIP1, CAPN10, COMMD10, MAP3K13, GCNT2, DNAH9, NUMB, WASF1, DNAJC18, SMARCA5, FKRP, ITGB7,
LSM10, H2BC18, SHPK, INTS6L, LZTS3, ZNF106, MYZAP, SH3TC1, CSTF2T, KCNK13, PNMA8B, ZC3H3, NFKBIZ, KEAP1, POLR1C, USP33, EPHB4, HTD2, ZIC3, PHB1, MIDEAS, GART, CCDC127, PIAS1, KLHL21,
CDK10, SEPSECS, LMAN2L, MT3, NUDT12, STRN4, RUNX1, F2RL1, CFAP68, PYY, PDS5A, ACBD4, PDK1, KAZN, SGSM2, MAOA, ETFBKMT, WBP1, DONSON, RWDD1, MFF, CYP2D6, GSDME, HNRNPM, PPP1R9B,
PGAP6, TMEM131, PHLDB3, PROSER3, TAF7, FRY, MICU1, TGFB2, RNF167, HTT, DKFZp313A047, VPS4B, CEP43, SPATA6, NKIRAS2, EHMT1, DYNLL1, EIF3E, OPRL1, PLEKHA4, ZNF14, ATP2C2, GLYATL2, CNNM3, LDLR,
TPST2, AQR, KLHL18, SLC51B, MORC4, ZNF597, CNEP1R1, ODC1, ARHGEF4, TRAPPC12, TGFBI, IGFBP4, POMT2, CD63, TM2D2, COQ3, NECAB3, KCNE3, CCN1, ZC3H7A, SPAG5, FECH, CDKL2, HNMT, KIAA0319L,
DNAAF5, CCDC14, ADSL, NOD1, WDR26, ACIN1, SCUBE1, CFB, ZNF24, BEST1, ODAD3, BEND6, PDE4C, BMS1, ANKRD18B, PPP1R3D, IPO13, ADAMTS3, RCOR2, SCAMP4, POLR1E, ZSWIM5, TRMT1L, LIPE, GDF10,
MACROD1, TLE4, C8orf33, PYROXD2, HOXA9, ATL1, DPP6, ARHGAP26, GPANK1, RPS9, EOLA2, CABYR, RND3, RBM25, MRM3, SMG1, XKR7, CDRT4, SMC4, VAMP3, CDK14, ADGRA1, NME2, ADPRHL1, SUMO3,
AHCYL1, CLSPN, BRD3, GHR, SHISA5, EEF1E1, IL38, PHLDA1, ARL1, LTBP1, NPRL3, SLC36A1, CDK11B, PEX14, FBXL13, GOPC, TUBB3, ZSCAN25, AP5M1, UBE2H, MRPL53, VHL, CASZ1, UBE2G2, MAPKAPK5,
PRKACB, DTNA, DUSP6, CNIH2, RAC3, ZBTB7A, HGSNAT, TSSC4, NUAK1, LRCH4, SIRT7, TUBB, MNMIP1, SP4, BLTP3B, OTOS, DSG2, RARS1, TFPT, LIMS2, CABLES1, FOXD3, INPP5E, PPIL6, NUP37,
BIVM, ZNF627, IGF2BP2, EIF3L, TALDO1, LRRC40, SSR3, DCAF10, TOR1B, APTX, VSIR, RXYLT1, SPART, DHPS, RASAL2, REEP5, POC1B, UQCC6, MOV10L1, RBBP6, LRRC14, PCMTD2, JPH2, GPR146, HOXB6,
FOXI1, ATP6V0A1, PROS1, PDZD4, FAM234B, RHOC, REXO4, MED4, PRXL2B, TRIM71, MACIR, S100A2, CLDN16, MRPS24, ARHGEF33, UBE2K, IKZF4, EIPR1, CHP1, SFSWAP, CMPK1, TBC1D17, ENTPD5, SUN1, TRMT112,
ARRDC1, FBXL18, KLC1, HSPD1, GPR63, MPP4, THUMPD3, TRPC4AP, CLTA, P4HB, PRDX6, PRPF40B, P3H3, SALL3, GGACT, C1QL2, DMXL2, SLC25A46, WNK1, QRICH1, HINT3, KHK, HSPA1B, NPM1, GIT1,
HADHB, ZNF563, CLDN6, GLB1L, RAMAC, AFMID, SLC25A26, MINK1, ZNF554, FAM131B, GTF2IRD2B, RNF114, TOPORS, LIG4, TGS1, METTL27, ACOX2, ITGA2B, ZNF35, THOP1, QRSL1, SHLD3, TMEM129, TBX6, NAT14,
SMC1B, SPEG, TRIM41, MYCBP, WDR62, KAT6B, BAIAP2L2, EIF3D, NDUFS4, LPCAT4, FOXN1, DCLK3, DNMT3A, USP36, WWC1, MT-ND6, PCYT2, TTC7A, COX7C, AGFG2, METTL8, PSMD12, TET1, CDK9, HSPBP1,
ARL4D, RRP1B, RNASE4, EAF1, MAFA, NCBP2AS2, POLR2F, PLOD1, SYPL1, PIGW, OXCT1, DLGAP1, ZNRF2, FNIP2, TRABD2A, TRMT2A, DEPP1, SAT1, C6orf52, FKBP2, RGS2, VXN, TNFSF12, HOOK3, ITGB1,
SMYD4, LCLAT1, SLC2A14, DCAF15, IL34, GALNT11, B4GALT3, SGPL1, FGF20, NDRG2, MIGA2, RRS1, GRK2, NDUFS2, HDGFL3, PTGR3, EPB42, PRKCH, ATP11B, IL17RA, DHX35, METTL15, RAB35, H4C1, LRIG2,
RBM33, GMIP, MARCHF7, EEPD1, MTHFD1, PDCD6IP, SLC4A7, SLCO3A1, NBPF14, TMTC2, H2BC3, FAM86C1P, ABCF3, RFK, CHGA, CHL1, FRMD4A, PPP1R21, SCFD2, PRXL2C, LRRC73, OIP5, LYSMD1, MAGI3, GPR160,
PARP9, BAHCC1, NLGN2, AGAP3, ZNF804A, CITED1, COX7A1, GYG2, DNAJC2, CRKL, CELF6, DLK2, ZNF770, STYXL1, VWCE, SLC18B1, NANOS3, JAG2, RPS23, B3GNT5, ARV1, ATP5MC1, PCDHB3, TRMU, SERINC3,
ANKRA2, SLC25A39, FOXC2, TMEM229B, ACYP2, DCUN1D5, HOXA3, LIPT2, RBM23, MRPL51, PHPT1, PITRM1, GEN1, TMEM256-PLSCR3, MYOM2, CHN1, UBE2L6, ORC1, PSME3IP1, UNC50, FMC1, PAFAH1B3, UQCRC2, AP4S1, CLN5,
RNF19B, RLN3, TMEM186, PGM1, AGER, DROSHA, LOC730098, PMEL, STAP2, SUMO4, CCDC57, PIGK, CSNK1A1, CASTOR1, ARHGAP23, ZSCAN18, TENM4, VPS50, IGFBP7, ADIPOR1, C10orf105, ARID1A, MARCHF11, DNASE1, ZC3H12A,
ANKRD31, PRRT3, PCSK6, UTP20, RBBP5, TMT1A, MON1B, SLC35F6, AP3M2, BABAM2, PDP2, GCDH, CNR1, SCUBE3, BTNL9, ZCCHC8, ZNF331, SDAD1, MCCC2, TNNT1, LAT2, CRIPAK, HPS4, MAST2, SERBP1,
EBF2, DMGDH, SS18L1, THAP2, ZNF280B, SWSAP1, SS18, TM2D1, ASH2L, GABRA2, NCR1, MKRN2, NOCT, FSTL3, ZNF865, IGFBPL1, POLR1G, VSTM2B, CMTM6, HSDL2, PMF1, DNAAF8, SURF2, EEA1, ZNF480,
THEM6, HBG2, SCML1, CALU, PUSL1, SON, CAPN3, RSBN1, RPL24, FBXO44, CACNA1A, CFAP36, HOXC11, CUL2, MTO1, SPON2, MARF1, PLPP1, ASTE1, FBXL7, MRPL45, GALR1, TBC1D13, KATNB1, MSLNL,
INTS2, FASTK, CACNA1H, ATXN2L, TMEFF1, IGF2BP3, RARG, SGF29, NAMPT, ATP23, SNF8, USP34, COX7A2L, BIRC6, ATOSB, DLX2, PRKAA2, CDC42EP3, APAF1, PCDHGB6, OGA, CRYZ, BCAS4, TWF2, FAM107A,
ATL2, ZBTB20, NAV2, SRPK2, TTLL11, RNF223, ANKZF1, LY6H, DDR2, KAT8, C2CD5, NINJ1, CTTNBP2, FANCM, LRP8, WDR55, ZNF594, EXOSC8, FTH1, CD24, RAD9A, PHF3, KPNB1, PCDH19, THAP6,
GATD3B, HP1BP3, TSSK6, ATF2, LAMA4, CTSS, PYGL, S100A11, BABAM1, ZNF397, MEF2C, ANKRD12, NEU1, WASHC2C, LSM4, AMZ2, RIC8B, TXN, NAGA, IMPDH2, THG1L, FBXL8, TMEM65, ECH1, EYA3,
MAD2L1, CREBBP, SLC37A2, KIF3C, SLC3A2, ZGPAT, C12orf57, S100A4, H2BC14, GOLM1, NRP2, CEP78, PRDM6, PPP2R1B, PPL, NUP35, INTS1, LAMTOR1, CYB5B, SEMA3E, ZNF140, TRIM6, RUNDC1, MRPS18B, SYNE2,
ADCY1, DLD, DNAJC28, PASK, ZNF703, RPS19BP1, PRKCSH, TTC8, ANXA2R, PSMB4, RFC5, DMWD, RCBTB2, FSIP2, FOXN3, MSH5, KCNJ15, SLC25A5, ERMARD, UROS, CXCL6, ZFTA, PPFIA1, THAP1, ZNF791,
FBXL17, WBP11, ANGEL1, MEIS1, EID3, OSCAR, HECA, TMLHE, CENPK, RAB11B, IRF4, PDE8A, GTSF1, PLEKHN1, TEX22, TRDV1, FBXO8, SOWAHC, TMEM170B, EIF4B, SYNJ2BP-COX16, COL2A1, CCNB1IP1, MUC1, POLD2,
RRAD, ZNF229, CSTF3, CD2AP, ZNF385D, TMEM50B, BICD1, PAQR3, MROH8, APBB3, INPP5B, FAM13A, INCA1, HMGN2, TTC12, YY1AP1, TEN1, TMEM259, EFCC1, CCDC184, TBC1D16, WIPI2, CYTH2, MTRF1L, GSK3A,
ZFP36L1, SV2C, EPB41, SLC30A5, TAF6L, DDB2, BCAT1, GCA, DYNC2H1, POLE, SPG7, CDKL1, SNAP25, AFDN, NCCRP1, DDX19A, RNH1, PAMR1, MLX, BKGD, RHOG, TSFM, PLD2, NBN, HHIP,
DYRK4, ADAM8, TYW5, FBXO28, SEC14L1, MYL6, ASH1L, CLUL1, RPN1, PSMD8, DDX10, COG7, MOCS1, MINDY1, EPS15L1, TMX2, SLC35C1, LCA5L, NRDE2, NECAP1, SENP1, INKA1, CASP1, ARMCX4, FAM222A,
HAUS6, FXN, TERB1, JMJD4, PARVA, DDAH1, MRPL30, TP73, WDR45, ZBED8L, ZNF253, NTPCR, FNDC4, LMX1A, H3-3A, GMNN, SLC35D1, TXLNA, SLC35A2, EFHD1, GPS2, MAK16, PUS7L, EIF4G1, DCLRE1B,
DDX19B, MZT2A, BATF3, RCL1, TRIM46, TWSG1, KIRREL1, KATNBL1, DYNLRB2, MLKL, CT62, GTPBP1, NDRG3, TRO, FERMT3, IMP3, CCNO, BOLL, LMAN2, ST8SIA2, CIMIP2B, ADIRF, SLC35B2, MUS81, THYN1,
CDIN1, PTRH2, SEMA3C, UACA, SLITRK3, USP42, CHRM2, CCDC148, AP1AR, FAM227B, CCDC28B, INPP4A, MARCOL, CEP95, MOXD1, HYAL2, ZNF778, ZNF737, POFUT1, PRRT2, OBSCN, TMEM87B, GREM2, ESX1, LCAT,
RBM48, SMARCE1, DNAJC27, C1QTNF1, COL16A1, APBB1IP, HMBOX1, LITAFD, CHRNA6, SLC8A1, NEURL1, PRKAR1B, FCF1, ZFP28, IKBKB, RALB, AJAP1, STARD6, ZNFX1, DENND4A, TRIM47, MTHFD2L, BBX, FOXK1, COG6,
GTPBP8, IRAG1, GLI1, KRT10-AS1, SPATA2, KLHL7, SYNE4, DIRAS3, MEIG1, TRIM24, MAN2C1, PRSS21, SOX12, TCEANC, CYP26C1, ANKRD30B, ZNF90, OXLD1, ATP5F1A, PARN, AFF4, DDX55, S1PR1, ALKBH5, BCL7C,
CHID1, SUPV3L1, EFTUD2, SMU1, ACLY, DAD1, POMK, MTMR3, BEX3, AK4, CCBE1, C19orf48P, MTRFR, RBM28, EIF2S3, SPAG16, WWOX, DPP9, GALM, UPF3A, WSB1, AIG1, FOXD1, WSB2, ZBTB47,
LRAT, ANGPT1, TIMM10, XRN2, ISL2, PSEN1, NUP160, SET, GPR143, ITPKC, AMER3, PRICKLE4, MORN1, AHRR, SLC6A16, FKTN, DNAJC16, KRTCAP3, CHRDL2, RHOQ, MAPK1IP1L, ZDHHC4, CDC7, MRPL40, TECR,
CDC25A, RBL1, SLC7A7, WNT2, HOXB3, ZNF852, PRPF39, CELF4, EPHA3, LRP5, ZNF660, FOXO3, GPI, POGZ, OGFOD1, EP400, SELENOF, PPM1K, KIAA1217, ZNF644, COX18, CFAP298, PLXDC2, FOXA3, GPCPD1,
EMC1, FAM24B, ZNF684, LGR5, CNTN4, GABRB3, TENT4B, ING5, ZNF385B, COA4, LRRC37A3, PTCH2, UROD, ROR1, BCL2, TRIB3, ZFP64, MTFR1, PSMG4, RBM4, CLSTN2, DDX18, KRR1, RNASE11, WDR19,
RCN3, ODAD1, HDIP1, CATSPERH, RPLP1, MED20, PPIE, CERKL, LIG1, DAPK2, CLTC, PANK4, CD276, CRLF3, NLGN3, SPARC, CDK2AP1, FKBP9, TCF7, FBRS, ATF7, CHCHD2, H2AC21, LOC645967, H1-10,
RPUSD2, ERCC2, ZNF2, C5orf24, FAM186A, DLL1, ZNF189, TCIM, SLC2A8, ALDH6A1, PROX1, RPL17, SARNP, RUBCN, UQCC2, CHPF, MGST1, DCDC2, ZNF304, GALNT9, LUC7L, YWHAZ, STAT3, TMEM144, TMEM184C,
KLHL28, GATAD2A, NPAT, SFXN1, HERPUD1, CDCA4, SEMA6A, ZNF433, PFKFB2, USP20, GPBP1, WDR5B, SLC11A2, IFIT5, NCOA3, ZFPM2, IRAK4, COX5B, CYCS, FGF4, FZD3, UBP1, SMIM20, PRR3, FGF7,
ADD1, WFDC1, GSTO1, UBAP1, TMEM165, INAFM1, SPRING, ST8SIA6, CEBPZ, LIMD1, MEAK7, ZNF547, NELL2, SCLT1, CCDC122, ABLIM2, SLC1A2, LIAT1, SLC1A6, ZNF780A, INSYN2B, NME1, BECN1, OPA1, ITGAV,
RIPOR3, SKIDA1, CUTA, SLC4A4, PMS1, ITGA4, LYRM4, NKAIN4, SMAD5, SQOR, ZNF76, NIP7, GRIN2B, RBM7, LRRC71, PIWIL1, NDUFAF7, MMP11, CACNA2D4, SLCO5A1, MYH11, LRRC1, CDC26, MXD1, H2BC26,
HACD1, SULT1A1, GALNT12, DNAJB12, PKD1, RABGAP1, ADRA1D, SLC6A13, KCTD15, GTSE1, KCNMB3, C17orf100, PRPF6, LMO4, IMPA1, LDHB, YOD1, ZNF507, ADTRP, MXRA5, TTLL1, HACD3, PUM2, DHCR7, NMNAT2,
OAZ2, HELB, CEMIP2, TENM3, FBXL22, UCP2, UBTD1, AUP1, NCAPD2, ZDHHC5, GPX8, TJAP1, DNAJB6, IQANK1, TANC1, GSTP1, NMRK2, PAPPA, GAD1, BFAR, UBE3A, NMD3, BRCA2, LMNB2, ESYT2,
LRBA, MYLIP, EMC10, MFAP4, ZNF436, LTBR, ABHD12B, ARPC4-TTLL3, ALOXE3, TMTC3, ARF4, SIGLEC15, NR4A2, SYNC, GADD45G, KPNA2, ZNF546, SHISA3, PRDM15, DUSP23, NMRK1, KCND1, DHRSX, LTBP3, PTPN20,
PARD6B, PXT1, WNT7A, PPP1R2, BMP4, ABHD14B, DIO2, GNAI3, ARPIN-AP3S2, TERT, RAET1E, RASSF5, PPP1R13B, JPT1, ETF1, OBI1, TMEM176B, RND2, MRPL24, EZH1, PACSIN1, CXXC5, CPAP, SPRY1, ALDH3A1,
SHMT2, MAPKAPK3, SPIN3, MGAT5B, ABHD17C, HOXA4, LYRM1, LAIR1, PTP4A2, ARFGEF2, NECTIN1, NGEF, VAMP8, ARHGAP25, HSD17B2, CPN2, MTFP1, ZNF383, INPPL1, UBE3B, DCAF5, SLC30A3, ACAT2, CASP4, FZD4,
CXCL2, IRAK3, FLII, HIRA, FHIP1A, EIF4E2, NUDT22, NIBAN2, KLC4, ZNF302, KCNB1, DNAJC19, SLC60A1, RPS15A, SUN2, TMEM225B, CTSB, IGBP1, PARP15, TBC1D25, UBXN2B, ZBTB5, UBE2N, WTAP, SLITRK2,
EVA1A, DRAM1, FBXO22, H3C1, PPARG, RAB28, KCNAB2, ALG10, CALD1, NT5DC2, NEK6, HOXA6, FAXC, CLDN12, LCMT2, MRPL17, TRIM36, PHTF1, PAPSS1, ZNRF1, GATA6, CBX7, MID1IP1, SH3BP4, WWTR1,
RTN4RL2, DLG1, LDLRAP1, ATP5F1E, SPAG1, PDHB, CCN4, SPRED3, ACKR3, SUN3, HAT1, ANAPC4, ACVR1C, CPA5, NUCLEOLIN, ABCG2, MYOCD, APOBEC3D, NFKBIL1, SPIDR, MSANTD2, RFC1, MIF, LRCH3, RTKN2,
LGALS1, HES5, PLCL2, SCAMP1, CNBP, PTK2, PBXIP1, SMPDL3A, LIN52, ACVR1B, ADAM17, GNAI2, QPCT, CACNB4, SPTLC1, DGKE, TIMM22, TACR1, GID4, EML3, TOMM6, ZNF713, RXRA, FN3KRP, WAS,
SUDS3, TEX30, PRR19, MAPK1, TCF25, NAB1, TRA2B, MAP3K5, PBX2, ORC5, SDF4, DDX54, YTHDC2, ACCS, ARMC9, RGPD3, SDHB, ACKR2, TNFRSF10D, SYNE1, ZNF781, FAM219A, SLC24A3, ENDOV, KRTAP2-3,
AHNAK, DCAF11, PLB1, EID1, ANKMY2, FAT4, ENSA, FST, GTPBP4, MOB1A, ZMYND11, NUP93, VNN3P, SETD1A, TOR4A, CAPZA1, GIPC2, RPS19, SUV39H1, ACAP2, PACSIN3, MITD1, SLC40A1, SLC39A7, HNRNPUL2,
HGF, TCF12, GMPS, PDCD1LG2, ZNF518B, SGK1, BRIP1, LCMT1, ERGIC1, LMBRD2, DCAF16, ELAPOR1, NDUFA2, LSMEM1, FAF1, FANCB, CA12, ADGRL3, EFS, KLHL13, TMEM156, POLG2, GINS4, PXDN, TTC24,
VDAC1, ARID3B, LIN7A, NAPG, FAM47A, ANKS6, CNOT11, STK40, FBXO4, PTPN4, KLF5, TPM1, PDLIM7, ZNF408, POLI, EMD, KLHL36, OSM, METTL22, ZNF506, SEPTIN10, RILP, HEY2, ZFP62, RRP9,
SPTBN5, LARP1B, ZNF316, MAX, GOLM2, NYAP1, FAM151B, RFX5, ORC6, PAPOLB, SNX25, SCN1B, RPS14, POLD3, ALDH16A1, HDHD2, CIRSR, PLGRKT, PPP1R10, MAP9, MATCAP1, RASGRP3, GNG2, MSH3, GRHL1,
TSTD3P, RAB2B, YKT6, SSR2, UBL4A, CA7, FKSG59, FNDC7, CLCN6, SSUH2, CDK5RAP3, SLC25A16, ANP32E, NUBPL, AASDHPPT, SLC35B4, ARMH3, RAB7A, TOX3, ANXA1, GPC6, COL25A1, NALF1, MISP, DOK6,
ORC4, TBC1D10B, UBR4, POLR2D, PPP2R2C, SIM2, CTC1, CDC16, PTK2B, KATNAL1, KLK2, TCP11L1, GIN1, ATP5F1D, ANKLE1, ZNF689, GTPBP2, DNAJC6, PRR34, DNAJC5, CASKIN2, PCCB, PRRC2A, KRIT1, ANKRD45,
CNOT8, SSH2, FAM184A, TPMT, MYO9A, OGFOD2, FLT3LG, PLAAT3, CDK16, RARB, ETNK2, FLOT1, UBE2L3, CKAP2, NUDT9, PPWD1, ETV6, EFR3A, CDC25C, FLNB, MEIOB, DACH2, IDI1, CRACDL, ZBED1,
HLTF, ARL5B, PLEKHJ1, ARMC8, KALRN, HNRNPH3, PBLD, TIMM10B, GPRASP1, TRAM2, ALG14, ZYX, SRSF9, PABPC4, PSMA1, RETREG2, KHNYN, TP53, BRPF3, PLEKHG5, AVEN, SNRPF, RIT1, MTRES1, ARHGAP44,
ZPBP2, USP14, DNAJC14, R3HDM1, JCAD, TPM2, ITPKA, AADAT, HOXC10, PI4KA, EPS8L2, YTHDF3, FAM234A, IL5RA, ZSWIM8, FBXO11, FGF1, PIK3R1, RAB26, SAFB2, PPP3CA, SFMBT1, CYBC1, NTN4, GHSR,
MROH6, NFIC, DLX1, ST8SIA4, MEF2A, GSPT2, ANGPTL6, TMEM59, PPM1F, GEMIN4, MED17, ODF2, CYLD, WDR89, PTCD1, TK1, KMO, STOML1, CPNE5, SNX12, QTRT1, THOC5, STXBP6, ATP6V0E1, CAP1,
ANXA3, NSUN7, ECE2, RECK, MAGOHB, ZC3H12D, PALS1, PLCB2, SLC75A1, PHLDB1, SHB, DEDD, PMPCB, SLC22A17, RPL36AL, NFRKB, DLGAP2, COX17, ZIK1, NPHP3, AP2S1, METRNL, CSF1R, HS6ST3, JAK2,
NXPH1, GPATCH3, BLVRB, PIEZO2, MUC4, GSAP, CDH20, FRA10AC1, INF2, MAF1, EXOSC1, TMEM258, GPBP1L1, RPAP2, SPSB4, FLCN, TBL3, CCDC183, SETD5, DHX40, CUL1, CYB5R2, YEATS2, LACTB, MAP3K8,
IMPA2, ZNF283, SCN8A, NCAPH, RUNDC3B, CNTROB, VCPKMT, SLC25A36, DPP8, ZNF395, LDHA, QSER1, MPI, KIAA1143, BBC3, PYURF, NUP153, FXYD1, ST7, PLEKHA8, CD9, SEC24D, PHF14, FYCO1, RPL26L1,
PPP2R2A, DUSP3, STIL, CYP24A1, MYH9, LRRC4C, SHROOM2, ARPC3, PRRT1, CCNB2, ESRRB, MTOR, TOLLIP, WDR6, ZMYM2, STXBP1, PALB2, MAN2A2, KRT15, ACSL4, DNAH8, PEG3, ATAD2B, PRTFDC1, LEPR,
ATAD1, GUSB, SLC6A6, HMGXB3, FAM135B, CCDC159, CRAMP1, PNRC1, CIP2A, ARHGEF10, NUB1, DLAT, ATP8B1, FBXL14, ZBTB37, LSM8, MRPS18C, FTHL17, PSEN2, ARFGAP1, PPP1R12A, SLC25A32, POLG, PNMA3, UBE4B,
GPN1, ERP44, CASP5, HMCES, UBA5, SLC14A1, TEF, DPH7, LSM7, PAK2, EXOC6B, ASNS, RPS12, LHPP, RIC3, IFTAP, NRF1, FKBP15, TAF9B, GLMN, BCAP31, RAPH1, APPL1, CLIC1, FMNL3,
NDUFV2, KLC2, SMPD2, GET4, HSP90AB1, ZNF575, EXO1, MKKS, ZNF460, DNLZ, IFI16, LOXHD1, EPHX1, CATSPERD, MFSD11, TBXAS1, DLC1, CRADD, LHX6, ASAH1, HARS1, PDZD7, RBM42, CCSER1, LAMP1,
ABLIM3, ANKRD7, RSPH10B, ERFL, SPAG4, PIGV, KIF13A, PHF19, DENR, ZBTB46, ANO1, CAMK4, VPS26B, RAP2A, YTHDF1, USO1, RAB8A, GHRHR, ENKUR, TMEM45B, USP10, UGDH, LAMC1, ITIH5, POGK,
EIF5, HSD17B12, SUPT16H, EIF1B, FSCN2, UNC45A, MTAP, MAP2K4, C12orf56, GBF1, NELFB, HDAC1, USF2, HMBS, EXOC2, SEPTIN7, GEM, STMN1, HSP90B1, NOP2, CLASRP, RAB29, SULT4A1, WHR1, ATP5MG,
RHOJ, VPS39, TLX3, ITM2C, ASPHD2, TRIM65, PTPRCAP, ZNF792, RHNO1, TSGA10, USP8, ZNF827, DIS3L2, MED13L, NKTR, MYDGF, PDE12, MED11, TNFRSF19, GLIPR1L2, BST1, PODN, DENND2A, FBXO34, SLC38A4,
ZFP14, SLC22A23, WDR47, AKAP13, NUMBL, BBIP1, NELFCD, RNF19A, PCDHA12, IBTK, KANSL3, KCTD2, LZIC, TMEM254, IRX2-DT, POLH, CASP3, RUBCNL, PID1, ZNF134, SEPTIN5, CUL4A, CASP7, TM2D3, NCK1,
SLC6A20, MAPKAP1, DEPDC7, MPZL1, DCXR, C16orf46, FAM187A, SERINC4, FAM107B, WDR73, CBX4, ZNF496, WDR20, AKAP11, SOS1, CDK4, FCHSD2, KMT2C, SRSF10, MFHAS1, C1R, CAPN2, PRPF31, FADS2, POLR3F,
TVP23C, PROSER1, ELOA, ARL10, CSRP2, JOSD2, SKIC3, MDN1, SUGP1, KLF14, SLC25A38, KLHDC2, DRG1, SRI, PDE10A, ARPC1A, NAAA, ARL6, KHDC1, SSR1, ASCC1, NSD1, SURF6, SH3BGRL, UBTF,
RHEB, PARP6, ANKRD20A8P, MIPOL1, TDRD3, ARHGEF40, HOXB2, H2AZ1, DDX41, ZW10, RSBN1L, PRLR, LYPLA1, MRPS22, PCGF1, STAG2, TMEM234, C1S, NDUFA12, TNFRSF1A, SAT2, SHKBP1, MLXIP, VCAM1, GPHRB,
C8G, PRKRA, ZNF613, TCF4, RPL11, SLU7, UFD1, PARS2, MEIOC, ADCY9, UBE2D1, PSD3, TMEM138, TATDN1, ALG13, CACHD1, RTTN, DORIP1, LRRC8B, PNP, C6orf58, AFG1L, NMNAT1, OBSL1, COPZ2,
NRM, NUDT2, C3orf62, CYP20A1, FAM110A, ZNF275, OPTN, SPRY4, DERL2, ABCC12, GOLPH3L, ZBTB38, ARHGDIG, ARK2C, AKNA, ALG1, GAB1, BOLA2, PAXX, MYD88, CEP68, C9orf85, SPATA32, NAT16, CBLN3,
FYTTD1, ADCY3, SCYL1, MRPL52, EEF1A1, TSEN2, LRRFIP1, DYSF, FAM53B, RNF212, UQCC5, BCOR, SDHAF1, CORO7-PAM16, RBM43, ARHGAP12, RANBP3, STK11IP, SAAL1, NODAL, CHST9, MATR3, TMEM183A, ZC3H11A, C19orf44,
EYA4, DCAF12, CFAP119, ZNF639, GPHA2, DNAJA2, VTN, SINHCAF, RANBP1, SP9, DGAT1, CATSPERG, GBX2, URM1, ZNF875, PHLDA2, STK17B, FAM3A, KCNT1, AGBL3, HARBI1, SMNDC1, DERL3, ZBTB1, SMPD1,
MVB12A, C11orf24, RITA1, PIGN, GALNT15, TMEM98, STX10, METTL23, XPOT, KCNJ2, HS2ST1, TNIK, POFUT4, PNPLA3, POGLUT2, DCAF6, MACROD2, SH2D7, CAAP1, ENO2, TAF5L, ADO, PITPNM3, ZCCHC10, GPNMB,
CRTC2, GET3, LRRC3B, C5orf34, ANKRD16, ZNF740, GPR162, EIF3K, TNFSF14, IRX5, TEAD1, RIN3, CDIPT, CNOT6, PSME3, VSIG10L, MDH2, THAP8, RUNDC3A, PPP1R3G, APC2, ARHGEF39, COG8, TERF2, ZNF516,
JADE2, TMEM9, BEX4, APEH, USP46, TOP2B, CH25H, GSTZ1, ENTREP3, TSACC, PLEKHH3, EARS2, ANKRD34B, SF3A2, ZNF442, ZNF592, GOLIM4, RMND5A, C2CD2, SEPTIN2, TACC2, CCDC138, EGR1, GLOD4, SACK1E,
ZNF440, SLK, COMMD3, TRUB2, SFRP1, TATDN3, HECTD2, CCDC39, RAVER1, BCKDHA, SLC25A24, UCHL5, DGKG, EXOC7, ANKRD44, DENND2B, TNXB, LPP, ASB1, CD99L2, FANCI, TMED5, CXADR, LETM1, KLF3,
FGF12, DTWD2, PFDN1, TRIM39, TCTN1, PFN2, HDGFL2, PLIN2, IMPDH1, PSMB3, GARIN5B, AKNAD1, MXD3, PINK1, PRICKLE1, ANP32B, TTLL6, F10, SAP25, HINFP, PLRG1, ODF2L, NFATC4, CYP2R1, TNFSF13B,
OSCP1, KDM5C, RAB5A, UHRF2, VPS13D, CENATAC, KLK8, CRYZL1, PRKAB1, EGLN1, EIF4EBP3, TADA3, USP19, ARRDC2, NAP1L1, B4GAT1, RPS28, SH2B1, EPHB3, CCDC88A, YIPF6, PSTPIP2, PHACTR2, SEPHS1, TASP1,
MICB, YARS1, DHRS1, CORO7, DNAJB5, ZBTB3, DGCR6L, MFSD8, CMBL, HSPH1, RAB27B, SPCS1, PRDM10, UBIAD1, ATG101, ABHD13, EPHX3, LRR1, FOXP4, LRRC27, FGFRL1, PRICKLE3, CCDC24, GOT2, SMC2,
TM4SF4, TRABD, MAGEC1, PNPLA2, CEACAM20, FAM78A, CDKN2A, FN3K, RRP36, RNF13, NR1D1, RSPRY1, NAXE, SPATS2L, TM7SF2, PTPN9, PVR, NKAIN1, OXSM, ACOT2, TTC32, DDX31, SPATA24, KLHL11, CLDND1,
CTSC, URGCP-MRPS24, SPTBN4, CRYAB, ZNF662, CFL2, PGM2L1, CYC1, MERTK, PTMS, WASHC5, ADGRG6, COL6A3, ST3GAL5, CISD1, MAPK11, AUTS2, SLC1A4, AP2A1, SBDS, COMMD2, IL4I1, RAI14, AK6, HOXA13,
SH3YL1, ZKSCAN8, CELF1, EFCAB11, RUSF1, KRTAP1-5, AFF1, ZSCAN21, PANK1, NLRX1, ZNF43, LEMD2, SRRT, TNK1, CHST8, TMEM260, TM4SF1, MUC6, LRRC8D, H1-3, RNASEH1, NSUN5, TRMT6, CCNL1, CAVIN2,
CDC73, RAB27A, TMCC3, ST3GAL4, PLAU, INTS11, BCR, BRD4, IRF1, ANKMY1, KRT24, INTS8, ROBO2, IQGAP1, MED31, ATXN3, VPS37C, PFKFB4, TP53I11, ATP5F1B, EIF4G2, GATD1, CDC37, PTAR1, GABARAPL1,
SDCBP2, GPSM1, TMEM132D, MGAT1, B3GALT4, DVL1, SPSB2, ZNF318, NUPR1, CMIP, SLC17A5, MIB2, TBC1D30, ZC3H12C, ZFR, TBCB, IRF9, THEM4, ESRP1, ZNF256, TEFM, TCAIM, CCT3, COA3, PLPPR5,
CSTB, ARHGAP10, SLC27A4, SLC35E4, COX15, GK, RBFOX2, ZFP3, IGHMBP2, FAAP20, RMC1, ABCB9, ELP1, IK, MTURN, TRIM59, PPIF, KMT2D, MRPL12, VASN, TMEM131L, SMARCA1, MAP3K12, SLBP, NOLC1,
DDRGK1, DDX60L, SULF1, RIMOC1, HIGD2A, SNRK, DRC4, PRKD1, PSORS1C1, ZNF354B, CCDC28A, ZNF503, FBN1, POLR1D, IVD, VPS11, TLE5, TONSL, PNPLA4, SPECC1, MIA3, OSBPL9, MTHFD1L, IFITM1, SELENOO,
ZNF407, CAVIN3, CRYL1, ATP13A1, MADD, MAP7, ERBIN, ZNF589, CEP162, NECTIN2, DRC5, SSBP3, AGL, MAGI2, FNTA, DPP10, BMP8B, POM121, BTN2A1, PCNX2, FOSL2, LRP1, UTP3, PARG, NDUFS8,
NSUN2, APPBP2, NDOR1, ZNF692, TRMT10B, ZNF586, BLOC1S6, SLC25A42, CCDC112, SLAIN1, TEX264, TMEM198, PDXK, MAP1LC3B, SPOCK1, SLC35A1, STX16-NPEPL1, PDK3, PXN, PEX12, POLR2I, LRIG3, ZNF75D, SKA3, PRDM2,
NPW, DCAF13, GOLGA8B, ELL2, MYO5C, SVOP, STN1, EIF4E, MDM2, BST2, LSM1, ANTXR2, ANKRD28, PAAT, MFSD1, YPEL2, CCNC, CDC5L, TM6SF1, GATA4, RSF1, LMNA, ANKRD42, RPSA, STIP1,
SRPK3, ORMDL3, DSE, MEX3C, MICU2, FOCAD, GSG1L, MTUS1, UTP11, TRNT1, ACAT1, BMP6, UQCR11, CAMSAP1, CDC42, TOR1AIP1, C17orf107, OTUD6B, MMP14, TMED2, GOLGA5, MARK2, RRAS, PIGC, PABPC5,
PHYHD1, CDH8, HADHA, PLCB1, MED13, PPP1R36, RPA3, ELMOD1, PPEF1, TFCP2, CTNS, CHST12, ARPC4, TRMT61A, FRG1, FAM117A, TCTA, GSDMD, DHRS13, ARL2-SNX15, RECQL, SOWAHB, H2AC20, COL24A1, YPEL5,
ADH1C, PREP, SP7, ZNF736, CAGE1, SMOC2, SIAH1, GNPNAT1, RASEF, TMEM200A, CLGN, TRAPPC8, SLC16A2, TUBD1, MTMR4, SEC11A, CRABP2, SPTY2D1, TFEB, TAP1, FYN, TMEM33, HDAC9, H2AC4, HNRNPK,
COPS8, EXOG, PLA2G4D, NUDT8, ITIH4, CLOCK, SPACA9, CCZ1B, DLST, LCA5, ZNF570, NIPAL1, SNRPG, TRMT2B, ANO4, TIMP3, MYO19, TMEM63A, SH2D3C, USP17L18, ORMDL1, TMED1, GPD2, TMSB10, VAX1,
MANBA, DENND10, SAP30, ARHGEF19, LGI3, MISO1, FAM229A, WDR37, FBH1, GRSF1, PTPRE, WNK3, PATJ, PIGL, CCER1, CNP, REPS1, POLR1B, BUB3, MARCHF1, NBPF1, ABCG4, MTF2, MOSMO, AGO4,
RICTOR, TENT4A, ZC3H4, MAFK, JPT2, TMEM161A, TIGD6, SLC38A9, ADAMTSL1, TRIQK, C6orf47, SNX5, PLS1, DBNL, GABPB1, IGLJ7, OSTM1, SPATA20, FARS2, ECI1, CEP112, PPM1B, SAR1A, ATP2C1, ELP2,
SNRPD1, ZMYND12, SACK1F, CGGBP1, MAP7D1, PEX3, TFB2M, SHTN1, TATDN2, SYDE2, CAPZA2, MTHFSD, IFT74, MROH1, NEURL4, SAMD11, ESAM, EDNRA, MIS12, SEC61A1, CLPP, MST1, ULBP1, RSPH4A, TMEM25,
ZNF92, ESCO2, CCDC51, ITFG2, KRT80, ARHGAP20, EIF4ENIF1, ARHGEF28, ZNF181, FHOD1, GRPEL2, TRIM3, MTFR1L, BRD2, THOC6, DUS4L, LRRC57, KLF2, SHISA4, GFPT1, MIGA1, NDUFA13, HLX, FADS1, SELENON,
MAP1LC3A, SMAD1, PPIA, MTRR, BPGM, RAB10, TRPC3, SPRY2, CDKN1C, MT-ND3, KDELR1, MAPK8IP3, BFSP1, ARPC2, COL1A1, MSI2, UTS2B, MRPL28, AZIN1, BMPR2, TAPBP, LAMTOR3, PAK4, IFT52, ERN1,
PRDM4, LUZP1, UNC13A, PLBD2, CACUL1, NUP88, NEK11, EIF4G3, CGRRF1, OGG1, PHF5A, OSER1, STARD13, RAB13, WWP1, LSM5, MAN2B1, IL10RB, EXOC6, ZSCAN31, TTK, UBE2L5, PCBP2, EEF1AKMT4-ECE2, AMZ1,
SCRN3, TBL1X, RAB3A, CHMP1A, SPAG7, RNF146, ZFAT, ASB5, MRPS9, RAPGEF6, COX6A1, MTX1, TXNL4A, RELN, LEO1, TSEN54, HAS2, IDH1, SNTB2, THRB, CENPS-CORT, LIFR, SLC2A1, CDC34, KRTAP2-4,
NBEA, MKI67, TP53INP2, ARID1B, ECE1, GLI2, THOC3, TSPAN9, PTPRO, SLC39A5, YIPF3, EXOSC2, UBE3C, SEC22A, AK2, NME9, BACH1, PANK3, ZFAND5, SMIM12, PALLD, LRFN4, BUD23, CD164, SECISBP2,
DENND2D, DDX49, ZCCHC18, TFAP2A, TMEM178B, CPSF4, RECQL5, ABCB6, CFAP161, CLASP2, SCAP, VSIG10, SLC45A4, NPLOC4, PKP4, IL5, EIF3H, RNF4, RLF, SLC25A15, DBT, PSMD5, PABPC1L, SETDB2, CD320,
BARHL1, KRI1, ALKAL1, PXDNL, ADCYAP1, DNAJC11, LTO1, CYSTM1, LRRN1, BNIP3L, FABP5, FBXL12, S1PR2, TNFSF13, AKR1B1, PDE4D, PIM1, COX19, NSMAF, BZW1, SNX6, RMP64, RASA1, MXRA8, TCAF1,
FPGS, HYPK, SLC38A1, SAXO1, PEX1, FMN1, EBPL, SLC34A2, PHF12, BLCAP, RAB32, GPHN, C13orf46, ACP1, EBNA1BP2, MIER3, DMRTB1, SPATA4, GSTO2, RGS17, DYRK1A, ZNF709, LY6G5C, PTPN23, LDB1,
QRFPR, DHTKD1, TAOK2, PEMT, CENPX, ANAPC1, VIT, NR2F2, P3H2, PRKD3, PSMG2, LEAP2, DMAP1, TIAL1, CNOT9, AMIGO2, SIGMAR1, TOGARAM1, HHEX, METTL18, ZNF48, CCDC142, SLC39A14, RBFA, NAB2,
NFE2L2, SLC4A1AP, DHRS12, CMSS1, NLGN1, DUSP15, CRTC1, KHDRBS1, RALBP1, TEX52, CCR10, ZNF551, STK3, ASB6, DKK1, SDR39U1, MRPL44, TM9SF1, PIGO, LTB4R2, ZBTB17, GRK4, AHCYL2, CFL1, COQ7,
BMP2K, PNMA5, RDX, ETFA, INS-IGF2, TARDBP, EXOSC3, CXorf38, PARVB, SLC35E2B, JMY, NOM1, PYCARD, FLRT3, TBC1D22A, SLC15A4, CHMP7, ARHGDIA, POLR2L, RHOBTB3, EFNA4, FAM8A1, GRM1, RFC3, NDUFB6,
SCNN1A, IFT140, WDR97, SLC50A1, CTNNB1, C16orf95, AHNAK2, ALDH4A1, DYDC2, RPS6, IFT172, GTF2F2, IFT80, THBD, HOXD11, GTF2A1, UNC79, ANKS1B, OASL, IPO11, PNMA8A, EFNB2, TAOK1, SMAP2, TMEM175,
CARD9, WIZ, ZNF44, NETO1, RBMS3, TIPARP, NUBP2, DTL, CIAPIN1, RYBP, SLFN12, MRI1, UBE2QL1, EID2B, PRORP, SLC2A5, PITX1, CLDN10, TXNDC5, HNRNPLL, DPYSL3, ADAM15, TYW3, DCK, RASL11A,
NEMF, RNF214, DIP2C, TMEM44, DNAJA3, UBE2R2, PARPBP, TRIM66, VARS2, ABCF2, CBX1, RNF130, ZNF333, JKAMP, PYGO2, CORO1C, POLB, SRBD1, REPIN1, DHX38, PSMA3, XPNPEP1, TRIML2, VDAC2, SUV39H2,
KCTD5, SLC25A45, MED6, KCNK12, ISCA1, ABTB2, SFXN4, BAG6, FBXO17, PTX3, APOBEC3G, GGN, ZNF248, ATP9B, ZNF224, CUTC, PKN1, TAS2R14, NOPCHAP1, COL11A2, SMIM29, TET2, UBE2E2, FBXL19, PIGP,
B3GALT6, SMARCC1, GNAT2, CCDC86, RPIA, MAGI1, SERPINE2, PRKAA1, AP5B1, ANKRD13B, RPL10A, GLDN, CUEDC1, KDM2A, GSX2, SEC63, ZMPSTE24, TSPAN1, LEPROTL1, ZBTB44, ANKHD1, LRP3, MRPL58, EVC, TSLIG2,
MYCL, SUGCT, ENOPH1, IL17RB, IFITM3, DHX29, TTC27, FBXW2, PXK, PCMT1, FIGLA, SLC7A6OS, PRSS12, NOC4L, BAG5, POLR2H, MMP10, ADAMTS17, TTC19, MOB4, IL36R, THAP9, TTC33, MAZ, PARP12,
SPTAN1, TOX4, GUCY1A2, ZCWPW2, DRC1, KCNJ5-AS1, SRD5A3, DAB2, CCNDBP1, ZNF585B, HSD17B7, POLK, BZW2, BTG1, VCL, GPT, TMED4, SYCP3, GAB2, ZCCHC14, KLHL42, BRWD3, PPP1R14C, GEMIN2, CTSV
